# larval abdominal lch5 neuron

Organism: Drosophila melanogaster
Source: FlyBase phenotype annotations (phenotypic class, or the anatomical structure affected)

Neuron of abdominal lateral pentascolopidial chordotonal organ lch5. Five of these exist per abdominal lateral pentascolopidial chordotonal organ, numbered 1 to 5 in an anterior to posterior direction (Merritt and Whitington, 1994). Fasciculates with the intersegmental nerve.

Genes whose perturbation gives this phenotype (18):
- gcm (glial cells missing): gcm<ΔP1> PMID:11783993
- spi (spitz): spi<1> PMID:11171396
- Ppt1 (Palmitoyl-protein thioesterase 1): Ppt1<A179T> (embryonic stage 17) PMID:21203506; Ppt1<S77F> (embryonic stage 17) PMID:21203506
- aop (anterior open): aop<unspecified> PMID:11171396
- abd-A (abdominal A): abd-A<D24> PMID:9463350; abd-A<UAS.Tag:MYC> (ectopic) PMID:18694568
- pnt (pointed): pnt<S012309> (embryonic stage) PMID:9409832
- spen (split ends): spen<poc231> (germline clone) PMID:10704397; spen<3> (germline clone) PMID:10704397
- S (Star): S<IIN> PMID:11171396
- sli (slit): sli<2> PMID:14651924
- ttk (tramtrack): ttk<rM730> (increased number) PMID:11743021
- Cirl (Calcium-independent receptor for alpha-latrotoxin): Cirl<KO.attP.w-> PMID:28784204; Cirl<KO.attP.w-> PMID:39705141; Cirl<T-A> PMID:28784204; 5 more
- hth (homothorax): hth<100-4> PMID:11156989; hth<100-1> PMID:11156989; hth<C1> PMID:11156989; 7 more
- trn (tartan): trn<S064117> (embryonic stage) PMID:9409832; trn<S002405a> (embryonic stage) PMID:9409832
- vvl (ventral veins lacking): vvl<H599> PMID:12702660; vvl<GA3> PMID:12702660
- Ndg (Nidogen): Ndg<Δ1.4> (third instar larval stage) PMID:30567930
- robo2 (roundabout 2): robo2<x135> PMID:14651924; robo2<8> PMID:14651924
- robo1 (roundabout 1): robo1<1> PMID:14651924; robo1<4> PMID:14651924
- Egfr (Epidermal growth factor receptor): Egfr<f2> PMID:11171396

Further genes annotated to more specific terms (2):
insc, exd

Identifier: FBbt:00002019
Synonyms: lch5 neuron
Parent terms: is a larval intersegmental nerve sensory neuron; is a larval abdominal intersegmental nerve neuron; is a primary neuron; is a larval abdominal nerve sensory neuron; is a larval chordotonal neuron; is a abdominal sensory neuron
Child terms with annotated genes: larval abdominal 1 lch5 neuron (5); larval abdominal 2 lch5 neuron (5); larval abdominal 3 lch5 neuron (5); larval abdominal 4 lch5 neuron (5); larval abdominal 5 lch5 neuron (5); larval abdominal 6 lch5 neuron (5); larval abdominal 7 lch5 neuron (5)
